MAZ (MYC associated zinc finger protein)
Homo sapiens, ChEA3 tissue library, fibroblast

Content: genes co-expressed with the factor in samples of this tissue

Co-expressed genes (300):
STRN4, FBXL19, RABL6, CALM3, FKBP8, SBF1, EEF2, SENP3, RNF40, CDK16, GRK2, BAG6, LONP1, PRRC2A, U2AF2, PKN1, APH1A, KDM5C, SMG5, GDI1, SCRIB, NELFB, MTA1, DVL1, IRF2BP1,
ATF4, ZNF768, HIRA, EIF4H, PRPF19, NEURL4, TMEM259, TMEM250, SCAP, GTPBP1, ATXN7L3, ZNF282, PES1, PPP1R9B, GOLGA2P7, TAOK2, KLHDC3, CLUH, USF2, MED24, REXO1, DGKZ, HNRNPUL1, PITPNM1, SCAF1,
RPS2, SNRNP70, UBTF, GLYR1, HNRNPL, SMIM45, MTA2, FZR1, YBX1, CENPB, KIFC2, ZNF598, ERF, BTBD2, ZNF205, DDX23, KHSRP, PTPA, GNB1, SLC4A2, TRAF7, INTS1, GSK3A, WDR82, DHX30,
LLGL1, PBX2, RNF220, UPF1, STK11, MFN2, TBC1D10B, SLAIN1, BRSK1, ZBTB12, UBA1, NSMF, CAPN15, CPSF7, BAHD1, SUPT5H, H1-10, HDGF, PTBP1, TELO2, ZNF777, FOXK2, DGCR2, ZNF787, SGTA,
DTX3, DIPK1B, REPIN1, SSRP1, SPINDOC, CCAR2, TRIM28, SF3A2, CSNK1G2, ZBTB7B, ZNF512B, LRRC45, EIF4G1, CHD4, EDC4, AP3D1, ATAD3A, USP19, TAB1, CIC, ARHGAP39, FAM171A2, PPP5C, NACC1, PSMD3,
MLLT1, AKAP8L, SLC2A4RG, LRP3, DUSP15, FAM53B, KLF16, SYMPK, GNAS, RAC3, PELP1, CARM1, FAM168B, DCAF15, ZNF316, TTLL12, GTF3C1, SRRT, PIP4K2B, WDR6, INO80E, RECQL4, MLLT6, CMTR1, VARS2,
MAP3K10, CIZ1, CHTF8, ESRRA, THRA, WRNIP1, PRRC2B, EVI5L, AKT1, ILF3, PI4KA, HNRNPK, FAM168A, GANAB, SF1, POLD1, SF3A1, ZNF664, SREBF2, AP2A1, PEX5, RAB35, LRFN4, RBM15B, PIK3R2,
AXIN1, MINK1, GNA11, IRAK1, PRKCSH, MARK2, EHMT2, ADD1, FOXO4, SNRNP200, MTOR, NUMA1, MAML1, CACTIN, GAK, DOT1L, FBRS, ATXN2L, PYGO2, ZNF653, EMD, USP5, HAPLN2, AARS1, LEMD2,
UBQLN4, GNB2, GIPC1, CDC42BPB, HTT, KCTD17, HCFC1, CRKL, FSCN1, ADGRB2, NDOR1, IP6K1, TCF3, TMUB1, PDXP, RPL4, GIT1, INPPL1, PLCG1, PRR12, PPP6R2, NBL1, TCF20, KLC2, CEP170B,
TBKBP1, PODXL2, KHDRBS1, CERK, MAP7D1, CEP131, PRPF8, GRK6, SCAMP5, SMARCD1, LMNB2, PPP6R1, MBD3, TBC1D9B, GATAD2A, VAV2, DLG4, AP2A2, ABHD17A, PLCB3, ANAPC2, LMTK3, ZBTB22, CDC34, PRCC,
ZC3H7B, ASPNAT, TRIR, GBF1, SH3GLB2, SF3B2, ABR, ARF3, ELK1, NOP9, NONO, TNPO2, AKAP17A, PTMS, MPRIP, RAD23B, RPS6KA4, PPFIA3, CTB-50L17.10, NCDN, ZFTRAF1, FXR2, HMX1, BLTP2, CLSTN1,
EEF1G, SF3B3, GTF2H4, SART1, CPSF1, DHX38, ACIN1, HNRNPA0, VARS1, PPP1R26, AMBRA1, RAVER1, MAPK8IP1, ADGRL1, ZSWIM8, WDTC1, ARFGAP1, RPL7A, PFKL, HDAC5, GIGYF1, UBE3C, MDC1, ZNF358, MYBL2
